Organism: Danio rerio
Source: FishEnrichr library GO Biological Process GeneRIF Predicted zscore
Set type: genes predicted for the term from their co-expression with genes already linked to it

Genes (117):
acd, actl6a, adar, ajuba, anln, aspm, asz1, aurka, aurkb, avd, bmb, buc, ca15b, cad, caprin2, ccnb1, ccnb2, ccne1, cdc25b, cdk2, cdt1, chd7, chd8, cnot8, cnp,
ctbp1, ctcf, ctnna1, ctnnb2, ctsba, cyp11a1.1, ddx39ab, ddx46, desi2, dhx16, dnmt1, dtl, dvl2, edem1, elavl1a, elavl2, eomesa, epb41l5, epcam, esco2, fbl, fignl1, foxh1, gdf3, gdf9,
gna13b, gspt1l, hcfc1a, hdac1, hells, hmmr, irag2, jmjd6, kif11, llgl1, lmo7b, lnx2b, lpar2b, med24, micall2a, micall2b, mid1ip1l, nanog, ncapd2, ncaph, nolc1, nucleolin, nusap1, pak4, panx1a,
pcna, pip5k1aa, plk1, plrg1, pou5f3, ppfia1, prim1, prmt2, prmt6, prpf8, rac1a, racgap1, rad21a, rarab, rbpja, ror2, ruvbl2, sae1, sall4, sass6, slc16a3b, slc2a10, smad5, smarca4a, snai1a,
snu13b, sox19b, ssrp1a, tbp, tcf3a, tjp3, tnpo2a, top2a, tpcn2, ttk, uhrf1, unga, urb2, utp25, vangl2, wnt8a, znf574

Gene set: protein localization to chromosome (GO:0034502)
